# PMC8713783-pnas.2113178118.sd02.xlsx-DN Genes L-L4

Organism: Homo sapiens
Source: Enrichr library Rummagene signatures
Set type: gene sets mined from supplementary tables of open-access papers
Resource: https://rummagene.com/

Labelled down (33):
- ACTN4 (actinin alpha 4)
- AHI1 (Abelson helper integration site 1)
- ARHGAP5 (Rho GTPase activating protein 5)
- CNR1 (cannabinoid receptor 1)
- CNTNAP5 (contactin associated protein family member 5)
- CREBBP (CREB binding lysine acetyltransferase)
- CTTNBP2 (cortactin binding protein 2)
- CUX1 (cut like homeobox 1)
- EXOC5 (exocyst complex component 5)
- GTF2I (general transcription factor IIi)
- HMGN1 (high mobility group nucleosome binding domain 1)
- KDM5B (lysine demethylase 5B)
- LAS1L (LAS1 like ribosome biogenesis factor)
- NDUFA5 (NADH:ubiquinone oxidoreductase subunit A5)
- NIPBL (NIPBL cohesin loading factor)
- PCDH11X (protocadherin 11 X-linked)
- PCDH11Y (protocadherin 11 Y-linked)
- PHF3 (PHD finger protein 3)
- PNPLA7 (patatin like domain 7, lysophospholipase)
- PRUNE2 (prune homolog 2 with BCH domain)
- RANBP17 (RAN binding protein 17)
- REEP3 (receptor accessory protein 3)
- RNF25 (ring finger protein 25)
- SH3RF3 (SH3 domain containing ring finger 3)
- SMC1A (structural maintenance of chromosomes 1A)
- SNX5 (sorting nexin 5)
- ST7 (suppression of tumorigenicity 7)
- STAG1 (STAG1 cohesin complex component)
- STXBP1 (syntaxin binding protein 1)
- TAF1 (TATA-box binding protein associated factor 1)
- TAF1L (TATA-box binding protein associated factor 1 like)
- TRIO (trio Rho guanine nucleotide exchange factor)
- WWP1 (WW domain containing E3 ubiquitin protein ligase 1)

Study: PMC8713783
